# loop of Henle thick limb

Organism: Mus musculus
Source: Alliance of Genome Resources curated wild-type expression
Aspect: anatomical structure

Genes expressed here (4):
- Umod (uromodulin): (TS28, RNA in situ) PMID:7573490
- Pcdh9 (protocadherin 9): (TS28, immunohistochemistry) PMID:40650197
- Eda2r (ectodysplasin A2 receptor): (TS28, immunohistochemistry) PMID:40650197
- Traf7 (TNF receptor-associated factor 7): (TS28, immunohistochemistry) PMID:40650197

Identifier: EMAPA:35513
Parent terms: part of loop of Henle
